GO term: regulation of striated muscle tissue development
Species: Macaca mulatta
Database: Gene Ontology annotations
Description: Any process that modulates the frequency, rate or extent of striated muscle development.
Identifier: GO:0016202
Parent terms: is a regulation of muscle organ development; is a regulation of muscle tissue development
Regulates: regulates striated muscle tissue development
Child terms with annotated genes: negative regulation of striated muscle tissue development (4); positive regulation of striated muscle tissue development (13); regulation of skeletal muscle tissue development (14); regulation of cardiac muscle tissue development (3)
Aspect: biological process
Evidence codes: IEA electronic annotation

Genes annotated directly (1):
- RPL3L (ribosomal protein L3 like): involved in, IEA

Further genes annotated to more specific terms (19):
- ACTN3 (actinin alpha 3)
- CTNNB1 (catenin beta 1)
- DLL1 (delta like canonical Notch ligand 1)
- FGF3 (fibroblast growth factor 3)
- FGF8 (fibroblast growth factor 8)
- IGF2 (insulin like growth factor 2)
- JPH2 (junctophilin 2)
- LMOD3 (leiomodin 3)
- MEF2C (myocyte enhancer factor 2C)
- MEGF10 (multiple EGF like domains 10)
- MRTFB (myocardin related transcription factor B)
- MYF5 (myogenic factor 5)
- MYF6 (myogenic factor 6)
- MYOD1 (myogenic differentiation 1)
- MYOG (myogenin)
- SHOX2 (SHOX homeobox 2)
- SIRT2 (sirtuin 2)
- TGFB1 (transforming growth factor beta 1)
- WNT3A (Wnt family member 3A)
